Intestinal Diseases
Homo sapiens, Harmonizome dataset HuGE Navigator Gene-Phenotype Associations

Set type: phenotype
Association: gene-phenotype associations by automated GWAS curation
Measurement: genetic association by text-mining

Genes (14):
RET DEFA1 CCL5 ATG4A STAT4 NOD2 NCF4 IL17A CDKN2A IL23R SPRY2 ABCG8 ATG16L1 HSPA2
